Organism: Homo sapiens
Source: Enrichr library BioPlex 2017
Set type: proteins that physically interact with the named protein or belong to its complex
Resource: http://bioplex.hms.harvard.edu/

Genes (14):
- CDX1 (caudal type homeobox 1)
- H1-1 (H1.1 linker histone, cluster member)
- H1-6 (H1.6 linker histone, cluster member)
- IGHMBP2 (immunoglobulin mu DNA binding protein 2)
- MACROH2A2 (macroH2A.2 histone)
- MAK16 (MAK16 homolog)
- NOL12 (nucleolar protein 12)
- RBM4B (RNA binding motif protein 4B)
- RPL13 (ribosomal protein L13)
- RPL37A (ribosomal protein L37a)
- RPLP0 (ribosomal protein lateral stalk subunit P0)
- TRMT10B (tRNA methyltransferase 10B)
- ZC3H8 (zinc finger CCCH-type containing 8)
- ZNF317 (zinc finger protein 317)

Gene list: TUBA8
